CRAVACITINIB
Homo sapiens, Probes & Drugs

Targets (7):
- STAT1 (signal transducer and activator of transcription 1): biochemical pActivity 6.82; cellular pActivity 6.07
- STAT3 (signal transducer and activator of transcription 3): cellular pActivity 7.05
- JAK1 (Janus kinase 1): biochemical pActivity 5.07; cellular pActivity 5.98
- TYK2 (tyrosine kinase 2): biochemical pActivity 7.47; cellular pActivity 8.3
- JAK2 (Janus kinase 2): biochemical pActivity 5.66
- BMPR2 (bone morphogenetic protein receptor type 2): inhibitor; biochemical pActivity 6.71
- JAK3 (Janus kinase 3): biochemical pActivity 5.07; cellular pActivity 5.98
